very-low-density lipoprotein particle assembly
Homo sapiens, Harmonizome dataset GO Biological Process Annotations 2023

The aggregation and arrangement of proteins and lipids in the liver to form a very-low-density lipoprotein particle. (Gene Ontology, GO_0034379)

Link: http://amigo.geneontology.org/amigo/term/GO_0034379
Set type: biological process
Association: gene-biological process associations from curated gene annotations
Measurement: association by literature curation

Genes (11):
- APOC1 (apolipoprotein C1)
- ACSL3 (acyl-CoA synthetase long chain family member 3)
- SOAT2 (sterol O-acyltransferase 2)
- SOAT1 (sterol O-acyltransferase 1)
- CIDEB (cell death inducing DFFA like effector b)
- MTTP (microsomal triglyceride transfer protein)
- APOC3 (apolipoprotein C3)
- MFSD2A (MFSD2 lysolipid transporter A, lysophospholipid)
- DGAT1 (diacylglycerol O-acyltransferase 1)
- LPCAT3 (lysophosphatidylcholine acyltransferase 3)
- APOB (apolipoprotein B)
